bilirubin
Homo sapiens, DSigDB

Evidence: PubChem bioassay activity

Targets (4):
- BLVRA (biliverdin reductase A)
- HSD11B1 (hydroxysteroid 11-beta dehydrogenase 1)
- MAPT (microtubule associated protein tau): Potency 10.0 uM
- PECR (peroxisomal trans-2-enoyl-CoA reductase)
